microRNA set: MDM2/MDM4 family protein binding
Species: Homo sapiens
Database: miEAA, miRPathDB GO Molecular function mature

microRNAs (4):
hsa-miR-6731-5p, hsa-miR-1233-5p, hsa-miR-8085, hsa-miR-34a-5p
